Relations of Homo sapiens OR13C5 in curated interaction databases, through Pathway Commons

OR13C5 interacts with MRPL12 (IntAct/BioGRID) [PMID 30021884]; SPTB (BioGRID) [PMID 33961781].